Organism: Canis lupus familiaris
Source: Gene Ontology annotations
Aspect: molecular function
Evidence codes: IBA biological aspect of ancestor; IEA electronic annotation

Genes annotated directly: enables, IEA (7):
ZC3H12C, RNASEK, MBLAC1, DROSHA, ZC3H12A, ZC3H12B, ANKZF1

Genes annotated directly: enables, IEA; IBA (4):
- ENDOU
- ERN1 (endoplasmic reticulum to nucleus signaling 1)
- ERN2 (endoplasmic reticulum to nucleus signaling 2)
- NOB1 (NIN1 (RPN12) binding protein 1 homolog)

Genes annotated directly: enables, IBA; IEA (15):
- AGO2 (argonaute RISC catalytic component 2)
- CPSF3 (cleavage and polyadenylation specific factor 3)
- ENDOG
- EXOG
- INTS11 (integrator complex subunit 11)
- KHNYN (KH and NYN domain containing)
- LACTB2 (lactamase beta 2)
- NYNRIN (NYN domain and retroviral integrase containing)
- PIWIL2 (piwi like RNA-mediated gene silencing 2)
- RCL1 (RNA terminal phosphate cyclase like 1)
- RNASET2 (ribonuclease T2)
- SLFN14 (schlafen family member 14)
- SND1 (staphylococcal nuclease and tudor domain containing 1)
- TSNAX (translin associated factor X)
- ZC3H12D (zinc finger CCCH-type containing 12D)

Genes annotated directly: enables, IBA (5):
- LOC486307 (piwi-like protein 1)
- PIWIL1 (piwi like RNA-mediated gene silencing 1)
- LAS1L (LAS1 like ribosome biogenesis factor)
- SWT1 (SWT1 RNA endoribonuclease homolog)
- PIWIL4 (piwi like RNA-mediated gene silencing 4)

Further genes annotated to more specific terms (28):
- Canis lupus familiaris (dog) Nuclear RNase P (ENSCAFG00000027680.3, ENSCAFG00030012940.1, ENSCAFG00040020451.1, ENSCAFG00845026457.1)
- Canis lupus familiaris (dog) Nuclear RNase P (ENSCAFG00000027967.2, ENSCAFG00845008932.1)
- Canis lupus familiaris (dog) Nuclear RNase P (ENSCAFG00000028119.2, ENSCAFG00030001406.1, ENSCAFG00040000415.1, ENSCAFG00845018452.1)
- Canis lupus familiaris (dog) Nuclear RNase P (ENSCAFG00000047221.2, ENSCAFG00030006601.1, ENSCAFG00040020513.1, ENSCAFG00845009468.1)
- Canis lupus familiaris (dog) Nuclear RNase P (ENSCAFG00000051571.1, ENSCAFG00030008943.1, ENSCAFG00040008957.1, ENSCAFG00845021682.1)
- DBR1 (debranching RNA lariats 1)
- DICER1 (dicer 1, ribonuclease III)
- ELAC1 (elaC ribonuclease Z 1)
- ELAC2 (elaC ribonuclease Z 2)
- ENDOV
- FEN1
- MRPL44 (mitochondrial ribosomal protein L44)
- NUDT16 (nudix hydrolase 16)
- PLD6 (phospholipase D family member 6)
- POP1 (POP1 homolog, ribonuclease P/MRP subunit)
- POP5 (POP5 homolog, ribonuclease P/MRP subunit)
- POP7 (POP7 homolog, ribonuclease P/MRP subunit)
- PRORP (protein only RNase P catalytic subunit)
- RNASEH1 (ribonuclease H1)
- RNASEH2A (ribonuclease H2 subunit A)
- RNase_MRP
- RPP25 (ribonuclease P and MRP subunit p25)
- RPP30 (ribonuclease P/MRP subunit p30)
- RPP38 (ribonuclease P/MRP subunit p38)
- RPP40 (ribonuclease P/MRP subunit p40)
- RPPH1 (ribonuclease P RNA component H1)
- TSEN2
- TSEN34

GO term: RNA endonuclease activity
Catalysis of the cleavage of ester linkages within ribonucleic acid by creating internal breaks.
Identifier: GO:0004521
Synonyms: endoribonuclease activity
Parent terms: is a endonuclease activity; is a RNA nuclease activity
Child terms with annotated genes: ribonuclease MRP activity (2); tRNA-intron lyase activity (2); RNA endonuclease activity producing 5'-phosphomonoesters, hydrolytic mechanism (28); ribonuclease T2 activity (1)
